Organism: Homo sapiens
Source: Enrichr library Rare Diseases GeneRIF ARCHS4 Predictions
Set type: genes associated with a disease
Resource: https://www.ncbi.nlm.nih.gov/gene/about-generif

Genes (200):
LARP1, SFPQ, BLM, JPT2, GMPS, WDR43, RRP1B, LMNB2, FANCI, G3BP1, LIN28A, CHML, CAD, NOLC1, CCT4, HNRNPF, DEK, HDGF, NAA50, MCM4, HNRNPU, PRKDC, UTP20, MCM3, PPP1CC,
PFAS, NCAPD2, ILF3, KIFC1, KIF23, CDC6, TASOR2, CCT7, SEPHS1, IPO5, SSRP1, SF3B3, TOPBP1, YES1, CSDE1, HSP90AB1, USP44, XRCC5, PHC1, CCNA2, MTHFD2, MDN1, SPAG5, NCAPG, HNRNPA1,
FEN1, LARS1, UBA2, STK26, RBM27, NUP155, MCM10, NUP153, TPX2, U2SURP, LMNB1, IPO7, ASPM, SINHCAF, SKA3, RFC3, STIP1, XPOT, SYNCRIP, EIF4B, MTHFD1, AHCY, IARS1, WDR5, NEMP1,
HSPA9, DHX9, HNRNPK, CCT5, POLA1, TFAM, CAPRIN1, CDCA5, PAICS, RBM12, CBX3, LARP4, DSCC1, SMC4, MYBL2, QSER1, CNOT1, MCM2, TSR1, ORC1, EIF3E, SMARCC1, CCT2, FOXM1, HEATR1,
GART, TOP2A, PPAT, KNTC1, MAPK6, HNRNPR, NONO, LDHB, KIF20A, L1TD1, CCT3, NASP, HMGB3, PA2G4, KDM1A, NPM1, TCEA1, RCC2, CTPS1, HNRNPAB, RUVBL1, RFWD3, INCENP, CCT6A, KIF4A,
TRIM71, EXO1, TUBB, CKAP5, DEPDC1, WDHD1, RRM1, PSAT1, CSE1L, G3BP2, UNG, DHX15, EIF3A, CDC25A, MCM5, KPNB1, SUPT16H, NUCKS1, IGF2BP3, PARP1, BUB1, NUP205, DARS2, GINS1, SRSF1,
FUBP3, MCM7, CD24, TTK, TARS1, LRPPRC, XPO1, SLC16A1, NSUN2, HSPD1, ECT2, ATAD2, PRKCI, NDC1, CSNK2A1, DDX21, DKC1, CDCA7L, KIF20B, EIF3B, SLC38A1, EPRS1, RIF1, XRCC6, HNRNPA3,
PTGES3, RFC4, NUDT21, HELLS, LYPLA1, NCAPG2, TMPO, DTL, HNRNPA2B1, ILF2, HNRNPD, ABCE1, ARHGAP11A, RCC1, HNRNPC, SERBP1, EEF1A1, ETF1, RAN, HSPA8, PLK4, CCT8, KIF11, BUB1B, ANAPC1

Set: Muir-Torre syndrome
